Organism: Arabidopsis thaliana
Source: Gene Ontology annotations
Aspect: biological process
Evidence codes: IGI genetic interaction

Genes annotated directly (1):
- COPT2 (copper transporter 2): acts upstream of or within, IGI with SGD:S000004403, SGD:S000006328 PMID:12650623

GO term: copper ion import across plasma membrane
The directed movement of copper ions from outside of a cell, across the plasma membrane and into the cytosol.
Identifier: GO:0098705
Synonyms: copper cation import into cell; copper ion import into cell
Parent terms: is a plasma membrane copper ion transport; is a inorganic cation import across plasma membrane
